Organism: Homo sapiens
Source: ChEA3 tissue library, endocrine glands
Content: genes co-expressed with the factor in samples of this tissue

Co-expressed genes (300):
TCP11, RP11-149F8.3, RPSAP18, DRC7, TEN1, TEN1-CDK3, TPM3P9, CFAP410, PXDNL, PAGE2B, TNNI3K, SUGT1P2, PRG4, AC026248.1, HORMAD2, GABARAPL3, OR8B7P, GNMT, GARIN1B, OR3A1, OR8B6P, OR13C3, PCDHB17P, RP11-560B16.5, DRGX,
HERC2P7, RP13-580B18.2, SPO11, RPS3AP1, RP11-366M4.17, RP11-1072N2.2, RP11-123M21.2, RP11-138H8.4, AC098831.4, RPS24P17, RPL12P34, PAX3, HMGA1P3, SLC8A3, MTMR8, ENSAP1, RP3-514P16.1, HNRNPA3P12, SYNGR4, RP11-467L19.8, HSPD1P11, FHP1, CXorf58, DDX50P2, RP11-603B24.1,
RP11-295H24.3, ACTG1P19, RPL23AP62, FLRT1, RANP4, DNMT3L, RP11-65N13.6, SMC1B, RP5-1107A17.2, RP11-129B9.1, RPS15AP12, RP11-6B6.3, REEP1, DBNDD1, RP11-266L9.1, DNAJC5G, MGAT4EP, RPL23AP28, ACSM6, SPATA22, RLN2, FMNL1, RP3-399J4.2, GABRP, PCDHB5,
FAUP2, SLC22A3, TPI1P1, DPEP3, RP11-277P12.6, RAD51AP2, UGT2B11, HOXD10, CH17-5A7.1, NPM1P35, GTF3C2, SHC1P2, B4GAT1, RP11-177B4.1, CYLC2, RPS24P13, DDX50, BACH2, FLG2, FH, RUNX3, AC108039.1, TMEM39A, CFAP210, LAMB4,
PCDHB18P, RP11-567M21.3, SVOP, AL592183.1, RPS4XP9, CCR6, ANP32BP3, RP11-257K9.8, RPL6P25, ADH6, FBXO45, UCKL1, ZDHHC22, RP11-349N19.2, RBM8B, FHIT, RP11-307L3.2, MTND1P32, MYOG, H2AC1, TP73, TFB1M, APOBEC3G, CKLF-CMTM1, HORMAD1,
C22orf46P, RPL23AP24, AC115617.2, MCTS2, AL360294.1, BEST2, TMEM109, DUX4L19, BCAT2, TAFA3, TERB1, AC008686.1, IL12B, CACNG2, SSUH2, NANOGP1, UBTFL9, RPL5P12, AL928654.7, AXDND1, OR6M2P, DNAL1, DDX11L2, SLC9A3, IL10,
ARSG, PRAME, ARHGAP42P5, SEPTIN14P19, ARSLP1, RRP1B, CUBNP3, RPSAP29, TBX6, TRIM16, PPP1R2P4, NPIPB1P, ZNF354C, RP4-758J24.4, SUN3, FADS6, LUZP4, LINC00933, POLL, LRRC37A9P, AC009487.6, RP1-89D4.1, RFPL3, SRGAP1, REG3A,
MSMB, DNAJC21, ZNF98, IFT88, ANGPT4, AADAT, NEIL2, RP11-497H16.7, SLC16A6P1, DNAH3, DCAF4L2, TP63, CABP4, C3orf18, BCOR, LRRC46, ZIC1, SPEF2, RP5-890O15.3, SARDH, RP11-592N21.1, PVALEF, G6PC1, CLN8, RP11-680E19.1,
TPM4P1, SIGLEC22P, ACTL9, RPS6P21, PHAX, NCR1, RP11-116B19.2, LRRC37A12P, RP11-43P5.1, KLRK1, NENFP2, RP11-47A17.2, RP11-629O4.1, EIF4BP4, RP11-1212A22.4, PPIL1P1, NECAP1P1, RP11-10F11.2, LCE5A, CST9, CACNG5, DGAT2L7P, CCDC28A-AS1, GRM5, EGLN3,
CTC-447K7.1, PRR16, OR52E1, RP5-828K20.1, THAP12P8, RP11-636N17.1, SLC38A3, CSTP2, MICC, AF146191.8, EVX2, USP17L23, FAM197Y9, JMJD8, CYP4F9P, SLC6A20, DEFB127, CTD-2195M18.2, OR2A5, RP11-419M24.1, OPALIN, RP11-34H11.3, RP11-140C5.3, APELA, HSFX2,
ENPP7P14, CH17-128G5.1, RP11-462B18.1, IZUMO1R, TMEM256, SH2D1B, FAM27E2, CCNB1IP1, HEATR3, RP11-791G16.5, GPR101, VN1R96P, SDR42E1P1, TRBV6-1, RP11-109L13.5, RP11-747I9.1, RP11-182E14.1, CPAP, RP1-305G21.1, KIF18BP1, ALG1L7P, IGLVV-58, RP11-160C18.2, RP11-29O13.1, TPTE,
TUBA3E, DNAI2, OR4G2P, RP13-75G22.1, OR2A12, RP1-153P14.3, RP11-266L9.3, CYP2G1P, SEC11A, TMEM82, ADAM21P1, KRT17P2, MRPL40P1, RP11-54C4.2, MRPL2P1, RP11-66N5.2, MCCD1P2, SPACA5B, AL590762.7, LINC03042, USP17L27, USP17L28, USP17L29, USP17L30, RP11-483E23.3

Transcription factor: SKOR1 (SKI family transcriptional corepressor 1)
